Organism: Pseudomonas aeruginosa PAO1
Source: Gene Ontology annotations
Aspect: biological process
Evidence codes: IEA electronic annotation

Genes annotated directly (1):
- PA1497 (transporter): involved in, IEA

GO term: urea transmembrane transport
The process in which urea, the water-soluble compound H2N-CO-NH2, is transported from one side of a membrane to the other by means of some agent such as a transporter or pore.
Identifier: GO:0071918
Synonyms: urea membrane transport
Parent terms: is a urea transport; is a transmembrane transport
